# HINT1

Organism: Homo sapiens
Source: miEAA, miRTarBase mature

microRNAs (61):
hsa-miR-1224-3p hsa-miR-1273h-5p hsa-miR-128-3p hsa-miR-1306-5p hsa-miR-149-3p hsa-miR-1827 hsa-miR-183-5p hsa-miR-1910-3p hsa-miR-216a-3p hsa-miR-216b-5p hsa-miR-24-3p hsa-miR-2467-3p hsa-miR-27a-3p hsa-miR-27b-3p hsa-miR-30b-3p hsa-miR-30c-1-3p hsa-miR-30c-2-3p hsa-miR-3122 hsa-miR-3192-5p hsa-miR-3612 hsa-miR-3613-3p hsa-miR-3681-3p hsa-miR-3689a-3p hsa-miR-3689b-3p hsa-miR-3689c
hsa-miR-370-5p hsa-miR-3913-5p hsa-miR-3924 hsa-miR-4257 hsa-miR-4282 hsa-miR-4284 hsa-miR-450a-1-3p hsa-miR-4635 hsa-miR-4728-5p hsa-miR-4733-5p hsa-miR-4795-3p hsa-miR-490-3p hsa-miR-526b-5p hsa-miR-548ae-3p hsa-miR-548ah-3p hsa-miR-548aj-3p hsa-miR-548am-3p hsa-miR-548aq-3p hsa-miR-548j-3p hsa-miR-548x-3p hsa-miR-578 hsa-miR-650 hsa-miR-6511a-5p hsa-miR-6513-5p hsa-miR-675-3p
hsa-miR-6779-5p hsa-miR-6780a-5p hsa-miR-6785-5p hsa-miR-6788-5p hsa-miR-6799-5p hsa-miR-6883-5p hsa-miR-7106-5p hsa-miR-744-5p hsa-miR-7851-3p hsa-miR-887-5p hsa-miR-944
